GO term: unmethylated CpG binding
Species: Rattus norvegicus
Database: Gene Ontology annotations
Description: Binding to uan nmethylated CpG motif. Unmethylated CpG dinucleotides are often associated with gene promoters.
Identifier: GO:0045322
Parent terms: is a sequence-specific DNA binding
Aspect: molecular function
Evidence codes: IDA direct assay; IEA electronic annotation; ISO sequence orthology

Genes annotated directly (5):
- Tlr9 (toll-like receptor 9): enables, IDA PMID:16973131
- Fbxl19 (F-box and leucine-rich repeat protein 19): enables, ISO
- Dnmt3a (DNA methyltransferase 3 alpha): enables, ISO
- Mecp2 (methyl CpG binding protein 2): enables, IDA PMID:16314321
- Kdm2b (lysine demethylase 2B): enables, ISO

Genes annotated directly: enables, IEA; ISO (5):
- Mbd1 (methyl-CpG binding domain protein 1)
- Kdm2a (lysine demethylase 2A)
- Cxxc1 (CXXC finger protein 1)
- Kmt2b (lysine methyltransferase 2B)
- Kmt2a (lysine methyltransferase 2A)
